# Triangular shaped middle phalanx of the 3rd finger

Organism: Homo sapiens
Source: Human Phenotype Ontology gene annotations

Triangular shaped middle phalanx of the 3rd (middle) finger. A triangular or so called delta shaped phalanx is a typical result after a bracket epiphysis of the affected phalanx.

Genes with this phenotype in their diseases (1):
- GDF5 (growth differentiation factor 5): brachydactyly type C (OMIM:113100, frequent)

Identifier: HP:0009436
Synonyms: Triangular shaped middle bone of the middle finger
Parent terms: is a Abnormality of the middle phalanx of the 3rd finger; is a Triangular shaped phalanges of the 3rd finger; is a Triangular shaped middle phalanges of the hand
